Organism: Rattus norvegicus
Source: Gene Ontology annotations
Aspect: biological process
Evidence codes: IMP mutant phenotype; ISO sequence orthology; ISS sequence or structural similarity

Genes annotated directly (2):
- Aqp8 (aquaporin 8): involved in, IMP PMID:23299935
- Rhag (Rh-associated glycoprotein): involved in, ISS; ISO

GO term: methylammonium transmembrane transport
The process in which methylammonium is transported across a membrane.
Identifier: GO:0072489
Synonyms: methylammonium membrane transport
Parent terms: is a methylammonium transport; is a transmembrane transport
